GO term: mitochondrial RNA processing
Species: Xenopus tropicalis
Database: Gene Ontology annotations
Description: The conversion of a primary RNA molecule transcribed from a mitochondrial genome into one or more mature RNA molecules; occurs in the mitochondrion.
Identifier: GO:0000963
Parent terms: is a RNA processing; is a mitochondrial gene expression; part of mitochondrial RNA metabolic process
Child terms with annotated genes: mitochondrial RNA 5'-end processing (2); mitochondrial RNA 3'-end processing (3); mitochondrial mRNA processing (1); mitochondrial tRNA processing (8)
Aspect: biological process
Evidence codes: IBA biological aspect of ancestor

Genes annotated directly (1):
- tbrg4 (transforming growth factor beta regulator 4): involved in, IBA

Further genes annotated to more specific terms (10):
gtpbp3, trmu, cdk5rap1, pnpt1, trnt1, trmt10c, trmt5, mto1, supv3l1, prorp
